# Dctn4

Organism: Mus musculus
Source: miEAA, NPInter mature

microRNAs (3):
- mmu-miR-873a-5p
- mmu-miR-669o-5p
- mmu-miR-6240
